GO Biological Process Annotations 2015
Organism: Homo sapiens
Source: Harmonizome

regulation of transcription from rna polymerase ii promoter involved in ventral spinal cord interneuron specification: EVX1, NKX6-1, NKX6-2, PAX6
  Any process that modulates the frequency, rate or extent of transcription from an RNA polymerase II promoter that results in the commitment of a cell to become an interneuron in the ventral spinal cord. (Gene Ontology, GO_0021913)
positive regulation of transcription from rna polymerase ii promoter involved in unfolded protein response: ATF6, CREB3, EP300, XBP1
  The activation of genes whose promoters contain a specific sequence elements such as the unfolded protein response element (UPRE; consensus CAGCGTG) or the ER stress-response element (ERSE; CCAAN(N)9CCACG), as a result of signaling via the unfolded protein response. (Gene Ontology, GO_0006990)
negative regulation of transcription from rna polymerase ii promoter in response to uv-induced dna damage: NEDD4
  Any process that modulates the frequency, rate or extent of transcription from an RNA polymerase II promoter as a result of a UV damage stimulus. (Gene Ontology, GO_0010768)
negative regulation of glial cell-derived neurotrophic factor receptor signaling pathway involved in ureteric bud formation: GATA3
  Any process that stops, prevents or reduces the frequency, rate or extent of glial cell-derived neurotrophic factor receptor signaling pathway involved in ureteric bud formation. (Gene Ontology, GO_2000734)
dna ligation involved in dna recombination: LIG4
  The re-formation of a broken phosphodiester bond in the DNA backbone, carried out by DNA ligase, that contributes to DNA recombination. (Gene Ontology, GO_0051102)
positive regulation of transcription from rna polymerase ii promoter involved in norepinephrine biosynthetic process: HAND2
  Any positive regulation of transcription from RNA polymerase II promoter that is involved in norepinephrine biosynthetic process. (Gene Ontology, GO_2000763)
fibroblast growth factor receptor signaling pathway involved in mammary gland specification: FGF10, FGFR2
  The series of molecular signals initiated by binding of a fibroblast growth factor to its receptor on the surface of al cell in the epidermis resulting in the formation of the mammary line. The mammary line is a ridge of epidermal cells that will form the mammary placodes. (Gene Ontology, GO_0060595)
transforming growth factor beta receptor signaling pathway involved in primitive streak formation: NODAL
  A series of molecular signals initiated by the binding of an extracellular ligand to a transforming growth factor beta receptor on the surface of a target cell, which contributes to the formation of the primitive streak. (Gene Ontology, GO_0090010)
positive regulation of transcription from rna polymerase ii promoter in response to hypoxia: HIF1A, NOTCH1, VEGFA
  Any process that increases the frequency, rate or extent of transcription from an RNA polymerase II promoter as a result of a hypoxia stimulus. (Gene Ontology, GO_0061419)
positive regulation of transcription from rna polymerase ii promoter in response to arsenic-containing substance: ATF4
  Any process that increases the frequency, rate or extent of transcription from an RNA polymerase II promoter as a result of an arsenic stimulus from compounds containing arsenic, including arsenates, arsenites, and arsenides. (Gene Ontology, GO_0061395)
rna polymerase i transcriptional preinitiation complex assembly: POLR1E, TAF1B
  The aggregation, arrangement and bonding together of proteins on promoter DNA to form the transcriptional preinitiation complex (PIC), the formation of which is a prerequisite for transcription from an RNA polymerase I promoter. (Gene Ontology, GO_0001188)
negative regulation of transcription from rna polymerase ii promoter in response to hypoxia: CITED2, HIF1AN, SIRT2, VHL
  Any process that decreases the frequency, rate or extent of transcription from an RNA polymerase II promoter as a result of a hypoxia stimulus. (Gene Ontology, GO_0061428)
negative regulation of dna-templated transcription, initiation: CTNNBIP1, HEY2, HMGB1, THRA
  Any process that stops, prevents, or reduces the frequency, rate or extent of DNA-templated transcription initiation. (Gene Ontology, GO_2000143)
regulation of transcription from rna polymerase ii promoter involved in kidney development: BMP4
  Any process that modulates the frequency, rate or extent of transcription from an RNA polymerase II promoter that contributes to the branching morphogenesis by which the kidney progresses from its initial formation to the mature state. (Gene Ontology, GO_0060994)
positive regulation of transcription from rna polymerase ii promoter in response to oxidative stress: ATF4, CHD6, MT3, NFE2L2
  Any process that increases the frequency, rate or extent of transcription from an RNA polymerase II promoter as a result of a stimulus indicating the organism is under oxidative stress, a state often resulting from exposure to high levels of reactive oxygen species, e.g. superoxide anions, hydrogen peroxide (H2O2), and hydroxyl radicals. (Gene Ontology, GO_0036091)
regulation of cellular ketone metabolic process by positive regulation of transcription from rna polymerase ii promoter: GCG, KAT2A, KAT2B, PPARA, WDR5
  Any process that modulates the frequency, rate or extent of a cellular ketone metabolic process by activating or increasing the frequency, rate or extent of transcription from an RNA polymerase II promoter. (Gene Ontology, GO_0072366)
dna methylation on cytosine within a cg sequence: DNMT3A, DNMT3B, SMARCA4
  The covalent transfer of a methyl group to C-5 or N-4 of a cytosine located within a CG sequence in a DNA molecule. (Gene Ontology, GO_0010424)
positive regulation of single stranded viral rna replication via double stranded dna intermediate: TOP2A
  Any process that activates or increases the frequency, rate or extent of retroviral genome replication. (Gene Ontology, GO_0045870)
positive regulation of phosphorylation of rna polymerase ii c-terminal domain serine 2 residues: CCNK
  Any process that activates or increases the frequency, rate or extent of phosphorylation of RNA polymerase II C-terminal domain serine 2 residues. (Gene Ontology, GO_2001165)
negative regulation of telomeric rna transcription from rna pol ii promoter: ATRX
  Any process that stops, prevents or reduces the frequency, rate or extent of telomeric RNA transcription from RNA pol II promoter. (Gene Ontology, GO_1901581)
regulation of carbohydrate metabolic process by regulation of transcription from rna polymerase ii promoter: MLXIP
  A regulation of transcription from RNA polymerase II promoter that results in regulation of carbohydrate metabolic process. (Gene Ontology, GO_1900402)
regulation of gluconeogenesis by regulation of transcription from rna polymerase ii promoter: FOXO1, GCG, KAT2A, KAT2B, NR1D1, WDR5
  Any process that modulates the frequency, rate or extent of gluconeogenesis, by regulation of transcription from an RNA polymerase II promoter. (Gene Ontology, GO_0035947)
regulation of dna damage response, signal transduction by p53 class mediator resulting in transcription of p21 class mediator: ZNF385A
  Any process that modulates the frequency, rate or extent of DNA damage response, signal transduction by p53 class mediator resulting in transcription of p21 class mediator. (Gene Ontology, GO_1902162)
negative regulation of transcription from rna polymerase ii promoter involved in smooth muscle cell differentiation: HEY1, HEY2
  Any negative regulation of transcription from RNA polymerase II promoter that is involved in smooth muscle cell differentiation. (Gene Ontology, GO_2000820)
regulation of termination of rna polymerase ii transcription, poly(a)-coupled: SETX
  Any process that modulates the frequency, rate or extent of termination of RNA polymerase II transcription, poly(A)-coupled. (Gene Ontology, GO_2000804)
regulation of transcription from rna polymerase ii promoter involved in determination of left/right symmetry: CITED2, FOXH1, NODAL
  Any regulation of transcription from RNA polymerase II promoter that is involved in determination of left/right symmetry. (Gene Ontology, GO_1900094)
negative regulation of transcription from rna polymerase ii promoter in response to stress: CITED2, HIF1AN, JUN, NCK1, SIRT2, VHL
  Any process that decreases the frequency, rate or extent of transcription from an RNA polymerase II promoter as a result of a stimulus indicating the organism is under stress. The stress is usually, but not necessarily, exogenous (e.g. temperature, humidity, ionizing radiation). (Gene Ontology, GO_0097201)
desensitization of g-protein coupled receptor protein signaling pathway: ADRB2, ADRB3, GRK2, ARRB2, GIPR, GRM5
  The process that stops, prevents, or reduces the frequency, rate or extent of G-protein coupled receptor protein signaling pathway activity after prolonged stimulation with an agonist of the pathway. (Gene Ontology, GO_0002029)
regulation of transcription from rna polymerase ii promoter involved in forebrain neuron fate commitment: DLX1, DLX2, SMARCC2
  Any process that modulates the frequency, rate or extent of transcription from an RNA polymerase II promoter that contributes to the commitment of a neuroblast to a neuronal fate. The neuron will reside in the forebrain. (Gene Ontology, GO_0021882)
positive regulation of transcription from rna polymerase ii promoter involved in heart development: GREM1, MYOCD, SRF, TBXT
  Any positive regulation of transcription from RNA polymerase II promoter that is involved in heart development. (Gene Ontology, GO_1901228)
